# dGMP catabolic process

Organism: Sus scrofa
Source: Gene Ontology annotations
Aspect: biological process
Evidence codes: IEA electronic annotation

The chemical reactions and pathways resulting in the breakdown of dGMP, deoxyguanosine monophosphate (2'-deoxyguanosine 5'-phosphate).

Genes annotated directly: involved in, IEA (6):
- GDA (guanine deaminase)
- NT5C (5', 3'-nucleotidase, cytosolic)
- NT5C1A (5'-nucleotidase, cytosolic IA)
- NT5M (5',3'-nucleotidase, mitochondrial)
- URAD (ureidoimidazoline (2-oxo-4-hydroxy-4-carboxy-5-) decarboxylase)
- XDH (xanthine dehydrogenase)

Identifier: GO:0046055
Synonyms: dGMP breakdown; dGMP catabolism; dGMP degradation
Parent terms: is a purine deoxyribonucleotide catabolic process; is a purine deoxyribonucleoside monophosphate catabolic process; is a dGMP metabolic process
